microRNA set: C3orf80
Species: Homo sapiens
Database: miEAA, miRTarBase mature

microRNAs (10):
hsa-miR-3153, hsa-miR-4433b-3p, hsa-miR-4736, hsa-miR-5584-5p, hsa-miR-6733-5p, hsa-miR-6739-5p, hsa-miR-6750-5p, hsa-miR-6820-5p, hsa-miR-6822-5p, hsa-miR-9500
